Organism: Homo sapiens
Source: Harmonizome dataset Pathway Commons Protein-Protein Interactions
Set type: interacting protein
Association: protein-protein associations from low-throughput or high-throughput protein-protein interaction data
Measurement: association by data aggregation

Genes (386):
ACLY AHNAK AIMP1 AIMP2 ALYREF ANXA2 API5 ASPH ATAD3A ATP5F1C ATP5PB AUH BUD23 BUD31 C19orf53 C1QBP CAPRIN1 CAVIN1 CCAR1 CCDC88C CDC42 CDC5L CELF1 CHCHD1 CHERP
CHTF18 CIRBP CKAP4 CKAP5 COL17A1 COLGALT1 CPSF1 CPSF2 CPSF6 CPSF7 CPT1A CRYBG1 CSDE1 CSTF1 CSTF2 CSTF3 CTNND1 DAP3 DARS1 DARS2 DAZAP1 DBR1 DDX1 DDX17 DDX18
DDX21 DDX23 DDX3X DDX46 DDX47 DDX5 DDX50 DDX54 DDX56 DDX6 DHX15 DHX16 DHX9 DIS3 EEF1E1 EFTUD2 EHHADH EIF3A EIF3B EIF3C EIF3D EIF3E EIF3F EIF3G EIF3H
EIF3I EIF3K EIF3L EIF3M EIF4B EIF4G1 EIF4H ELAVL1 EMG1 EPRS1 ERH EWSR1 EXOSC4 EXOSC5 FAM120A FASTKD2 FBL FGFBP1 FMR1 FUBP1 FUBP3 FUS FXR1 G3BP1 G3BP2
GEMIN5 GTF2I GTPBP10 GVINP1 H1-10 H1-2 H1-3 H1-4 H1-5 H4C6 HDLBP HNF4A HNRNPA0 HNRNPA1 HNRNPA2B1 HNRNPA3 HNRNPAB HNRNPC HNRNPD HNRNPDL HNRNPF HNRNPH1 HNRNPH3 HNRNPK HNRNPL
HNRNPM HNRNPR HNRNPU HNRNPUL2 HPSE HSD17B4 HSPA1B HSPA8 HSPA9 HTATSF1 IARS1 IFI16 ILF2 ILF3 IQGAP1 KARS1 KCTD12 KHDRBS1 KHSRP KPNB1 LAD1 LARP4 LARS1 LDHA LDHB
LIG3 LIG4 LRPPRC LRRC59 LSM2 LSM3 LSM6 LSM7 MAP4 MARS1 MATR3 MCM3 MCM4 MCM5 MED1 MGME1 MOGS MRM1 MRPL11 MRPS11 MRPS14 MRPS18B MRPS2 MRPS23 MRPS27
MRPS28 MRPS31 MRPS34 MRPS35 MRPS7 MRPS9 MSH2 MTDH MTHFD1 MTREX NAA38 NAT10 NELFB NOA1 NONO NOP14 NOP53 NPM1 NSUN2 NUCLEOLIN NUDT21 NUSAP1 PABPC1 PABPN1 PARP1
PCBP1 PCBP2 PES1 PKP3 PLEC PLOD3 PNO1 PNPLA6 POLD1 POLD3 POLDIP3 POLR1A POLR1C POLR1G POLR2A POLR2B POLR2C POLR2D POLR2E POLR2H POLR2I POLR3C PPIG PPIL4 PPP1CA
PPP1R10 PRKDC PRPF19 PRPF3 PRPF31 PRPF4 PRPF6 PRPF8 PRRC2C PSPC1 PTBP1 PTBP3 PTCD3 PUF60 QARS RANBP2 RARS1 RARS2 RBM14 RBM15 RBM19 RBM26 RBM27 RBM3 RBM39
RBM42 RBMX RECQL RFC2 RFC4 RPL17 RPL19 RPL21 RPL22 RPL23 RPL23A RPL24 RPL26 RPL27A RPL31 RPL32 RPL35 RPL36A RPL38 RPL5 RPL7A RPL8 RPP38 RPS10 RPS11
RPS12 RPS13 RPS14 RPS15A RPS17 RPS18 RPS2 RPS23 RPS24 RPS25 RPS26 RPS27 RPS28 RPS29 RPS3 RPS3A RPS4X RPS6 RPS7 RPS8 RPS9 RRP12 RSL1D1 RTCB RTRAF
S100A10 SAFB2 SART1 SEPTIN2 SEPTIN7 SEPTIN9 SERBP1 SF3A1 SF3A2 SF3A3 SF3B1 SF3B2 SF3B3 SF3B4 SF3B5 SFPQ SGPL1 SHMT2 SLC1A3 SLC25A3 SLIRP SMARCC1 SND1 SNRNP200 SNRNP70
SNRPA1 SNRPB2 SNRPD1 SNRPD2 SNRPD3 SOX15 SPATS2L SREK1 SRP14 SRP9 SRPRB SRSF1 SRSF11 SRSF2 SRSF3 SRSF4 SRSF5 SRSF6 SSBP1 STRAP SUB1 SUCLG1 SUCLG2 SUPT5H SYNCRIP
SYNE1 TAF15 TARDBP TDRD5 TFAM TFB2M THRAP3 TIAL1 TMEM109 TMEM214 TMPO TOX4 TP53 TRIM25 TRIM28 TRIM29 TRMT112 TRMT6 TRMT61A TSLIG3B TUBB TUFM U2AF1 U2AF2 U2SURP
UBC USP10 USP39 XRCC5 XRCC6 XRN2 YARS2 YTHDF3 ZC3H15 ZC3HAV1 ZCCHC8

Gene set: MRPS18C
mitochondrial ribosomal protein S18C. Mammalian mitochondrial ribosomal proteins are encoded by nuclear genes and help in protein synthesis within the mitochondrion. Mitochondrial ribosomes (mitoribosomes) consist of a small 28S subunit and a large 39S subunit. They have an estimated 75% protein to rRNA composition compared to prokaryotic ribosomes, where this ratio is reversed. Another difference between mammalian mitoribosomes and prokaryotic ribosomes is that the latter contain a 5S rRNA. Among different species, the proteins comprising the mitoribosome differ greatly in sequence, and sometimes in biochemical properties, which prevents easy recognition by sequence homology. This gene encodes a 28S subunit protein that belongs to the ribosomal protein S18P family. The encoded protein is one of three that has significant sequence similarity to bacterial S18 proteins. The primary sequences of the three human mitochondrial S18 proteins are no more closely related to each other than they are to the prokaryotic S18 proteins. Pseudogenes corresponding to this gene are found on chromosomes 8p, 12p, 15q, and 22q. [provided by RefSeq, Jul 2008] (NCBI Entrez Gene Database, 51023)
Link: http://www.ncbi.nlm.nih.gov/gene/51023
